Organism: Gallus gallus
Source: Gene Ontology annotations
Aspect: biological process
Evidence codes: IEA electronic annotation; ISS sequence or structural similarity

Genes annotated directly (2):
- ATP2A2 (ATPase sarcoplasmic/endoplasmic reticulum Ca2+ transporting 2): involved in, IEA; ISS
- ATP2A3 (ATPase sarcoplasmic/endoplasmic reticulum Ca2+ transporting 3): involved in, IEA

GO term: calcium ion transport from cytosol to endoplasmic reticulum
The directed movement of calcium ion from cytosol to endoplasmic reticulum.
Identifier: GO:1903515
Parent terms: is a cytosol to endoplasmic reticulum transport; is a calcium ion transmembrane transport
